# protein autoubiquitination

Organism: Sus scrofa
Source: Gene Ontology annotations
Aspect: biological process
Evidence codes: IBA biological aspect of ancestor; IEA electronic annotation; ISS sequence or structural similarity

The ubiquitination by a protein of one or more of its own amino acid residues, or residues on an identical protein. Ubiquitination occurs on the lysine residue by formation of an isopeptide crosslink.

Genes annotated directly (3):
- MARCHF7 (membrane associated ring-CH-type finger 7): involved in, IBA; IEA
- RAG1 (recombination activating 1): involved in, IEA; ISS
- UBE3D (ubiquitin protein ligase E3D): involved in, IBA; IEA

Genes annotated directly: involved in, IEA (50):
TRIM21 UHRF2 RNF122 RNF146 SH3RF1 UBE3A MARCHF5 BRCA1 LIMK2 RNFT1 RNF41 UHRF1 RNF181 TRIM71 ERCC8 RNF10 RNF141 RNF13 RNF112 CNOT4 SH3RF3 DDB2 UBE2T DTX3L RNF11
TRIM58 UBE2D3 TRIM17 TRIM68 LOC102165807 RNF8 LRSAM1 STUB1 OBI1 RNF19B RNF208 BFAR TRAF6 TRAF2 NFX1 LTN1 KLHL24 CUL3 RNF187 MDM2 SH3RF2 TRIM13 AMFR RNF183 RNF115

Identifier: GO:0051865
Synonyms: protein auto-ubiquitination; protein auto-ubiquitinylation; protein autoubiquitinylation; protein self-ubiquitination; protein self-ubiquitinylation
Parent terms: is a protein ubiquitination
